microRNA set: Slc30a1
Species: Mus musculus
Database: miEAA, miRTarBase mature

microRNAs (3):
mmu-miR-26a-5p, mmu-miR-34b-5p, mmu-miR-425-5p
